# stress granule disassembly

Organism: Homo sapiens
Source: Harmonizome dataset GO Biological Process Annotations 2025
Set type: biological process
Association: gene-biological process associations from curated gene annotations
Measurement: association by literature curation

The disaggregation of a stress granule into its constituent protein and RNA parts. (Gene Ontology, GO_0035617)

Genes (7):
- VCP (valosin containing protein)
- DYRK3 (dual specificity tyrosine phosphorylation regulated kinase 3)
- KLC1 (kinesin light chain 1)
- FAF2 (Fas associated factor family member 2)
- KIF5B (kinesin family member 5B)
- TRIM21 (tripartite motif containing 21)
- ZFAND1 (zinc finger AN1-type containing 1)

Link: http://amigo.geneontology.org/amigo/term/GO:0035617
